Kinase: GRK6 (G protein-coupled receptor kinase 6)
Organism: Homo sapiens
Source: KEA3, prePPI library
Content: binding partners predicted by PrePPI

Interacting proteins (490):
ABI1, ABL1, ABL2, ACAP1, ACAP2, ACTN1, ACVR1, ACVR1B, ADA, ADRB2, AGAP1, AKT1, AKT2, AKT3, ALK, AMHR2, ANKAR, ANKLE1, ANKRD13C, ANKRD37, ANKRD42, ANKS4B, AP1B1, AP2A1, APC,
APP, ARAF, ARHGEF18, ARHGEF6, ARRB1, ARRB2, ASB10, ASB6, ASB8, AURKA, AURKB, AXIN1, BAG3, BDKRB2, BIN1, BMPR1B, BMPR2, BMX, BRAF, BRD4, BRSK1, BRSK2, BTK, BUB1B, CACNB1,
CAMK1, CAMK1D, CAMK1G, CAMK2A, CAMK2B, CAMK2D, CAMK2G, CAMKK1, CAMKK2, CAMTA2, CASK, CCDC8, CCNA2, CCNB1, CCND1, CCND3, CCNF, CCNT1, CDC37, CDC42BPA, CDC42BPB, CDC42BPG, CDK1, CDK10, CDK11A,
CDK11B, CDK13, CDK16, CDK18, CDK2, CDK4, CDK5, CDK5R1, CDK6, CDK9, CDKN2A, CHEK1, CHRM3, CHUK, CIT, CLK2, CLK3, COG7, CORO7, COX4I1, CRK, CSK, CSNK1A1, CSNK1D, CSNK1E,
CSNK1G2, CSNK2A1, CSNK2A3, CTNNB1, DAPK1, DAPK2, DAPK3, DAXX, DAZAP1, DBNL, DDB1, DDR1, DGKZ, DHX9, DOCK5, DRD2, DTNBP1, DVL2, DYRK1A, DYRK1B, ECE1, EDNRA, EDNRB, EGFR, EIF2AK1,
EIF2AK3, EIF3B, ELAVL1, EP300, EPHA3, EPHA4, EPHB6, EPS8L1, ERBB2, ERBB3, ERN2, ESPNL, EZR, FAAP100, FEM1A, FEM1C, FES, FGFR1, FGFR2, FGR, FNBP1, FNBP1L, FSHR, FYN, FZR1,
GAK, GAS2L1, GIT1, GIT2, GNA11, GNA13, GNA14, GNAI2, GNAI3, GNAO1, GNAQ, GNAS, GNB1, GNB2, GPANK1, GPR183, GPSM1, GRB2, GRK1, GRK2, GRK3, GRK4, GRK5, GRK6, GSK3A,
GSK3B, HCK, HDAC1, HDAC4, HGS, HIRA, HMG20B, HNRNPU, HSP90AA1, HSP90AB1, HSPA4, IGF1R, IKBKB, IKBKE, ILK, ING5, INSR, IPO5, IRAK1, IRS2, ITGA5, ITGB2, ITK, ITPR3, JAK1,
JAK2, JAK3, KALRN, KATNB1, KCNIP3, KDM4B, KIT, KLK14, KLK6, KSR1, KSR2, LATS1, LATS2, LCK, LIMK1, LIMK2, LRRK1, LTB4R, LYN, MADD, MAP2K1, MAP2K2, MAP2K3, MAP2K5, MAP2K7,
MAP3K1, MAP3K10, MAP3K11, MAP3K12, MAP3K13, MAP3K14, MAP3K2, MAP3K20, MAP3K3, MAP3K4, MAP3K5, MAP3K6, MAP3K7, MAP3K8, MAP4K1, MAP4K2, MAP4K3, MAP4K4, MAP4K5, MAPK1, MAPK12, MAPK14, MAPK3, MAPK6, MAPK8,
MAPK8IP3, MAPK9, MAPKAPK2, MAPKAPK3, MAPKAPK5, MARK2, MARK3, MARK4, MAST1, MAST2, MAST3, MASTL, MATK, MELK, MEPCE, MGRN1, MIA, MIA3, MINK1, MKNK1, MKNK2, MLF1, MMS19, MSN, MYH9,
MYLK, MYO9B, NCKAP1L, NEK6, NEK8, NEK9, NFKBID, NHERF1, NLK, NOTCH1, NRBP1, NUCLEOLIN, OSBPL1A, OTOR, OXSR1, PACSIN2, PAK1, PAK2, PAK3, PAK4, PALS1, PCNX3, PDE4C, PDE4D, PDE6G,
PDGFRB, PDPK1, PFAS, PHIP, PHKG1, PHKG2, PIK3R2, PIM1, PIM2, PKM, PKMYT1, PKN1, PKN2, PKN3, PLA2G6, PLD2, PLEKHF2, PLK1, PLK3, PLK4, PLK5, PNPLA6, PNPLA7, POC1A, PPFIA1,
PPFIA2, PPP1CA, PPP1R12A, PPP1R12C, PPP1R16A, PPP1R2, PPP1R27, PPP2R1A, PPP5C, PRKAA1, PRKAA2, PRKACA, PRKACB, PRKACG, PRKAG1, PRKAR1A, PRKAR1B, PRKAR2A, PRKAR2B, PRKCA, PRKCB, PRKCD, PRKCE, PRKCG, PRKCH,
PRKCI, PRKCQ, PRKCZ, PRKD1, PRKD2, PRP4K, PRSS23, PSKH1, PSMD4, PSME3, PSTPIP1, PTK2, PTK2B, PTK7, PTPN11, PTPN6, RAB1B, RAC1, RAC2, RAD23A, RAD23B, RAF1, RAMP3, RAP1GAP2, RASGRP4,
RB1, RBL1, RCOR1, RCVRN, RET, RGS11, RGS13, RGS14, RGS16, RGS18, RGS2, RGS3, RGS5, RGS6, RGS9, RHO, RHOA, RIC8B, RIPK1, RIPK2, RND2, ROCK1, ROCK2, ROR1, RPS6KA1,
RPS6KA2, RPS6KA3, RPS6KA4, RPS6KA6, RPS6KB1, RPS6KB2, RYK, SCYL1, SFN, SGK2, SGK3, SH2B2, SHC1, SHMT2, SIK1, SIK3, SMAD3, SMARCA4, SNCA, SNCB, SNCG, SNRK, SOCS1, SOX2, SPTBN1,
SQSTM1, SRC, SRPK1, SRPK2, STAT1, STAT3, STAT5A, STK11, STK17A, STK24, STK25, STK26, STK3, STK32C, STK35, STK38, STK38L, STK4, STK40, STRN4, STUB1, SYK, TAOK1, TAOK2, TAOK3,
TBXA2R, TCF3, TEC, TESK1, TGFBR1, TGFBR2, TMOD2, TNIK, TNK2, TNNI3K, TP53, TRAF2, TRIB1, TRIB3, TRIM28, TRIO, TYK2, UBC, UBD, UBTF, ULK1, ULK2, USP11, USP20, VARS1,
VAV1, VRK3, WDR1, WDR12, WDR18, WDR7, WNK2, YES1, YWHAB, YWHAE, YWHAG, YWHAH, YWHAQ, YWHAZ, ZAP70
